Disease: autosomal recessive nonsyndromic hearing loss 24
Species: Homo sapiens
Database: GenCC gene-disease validity submissions
Identifier: MONDO:0012602

Genes (1):
- RDX (radixin): strong (autosomal recessive, Ambry Genetics); strong (autosomal recessive, Labcorp Genetics (formerly Invitae)) PMID:251362 PMID:12068294; strong (autosomal recessive, PanelApp Australia) PMID:15314067 PMID:17226784
